Factor: Foxa1 (forkhead box A1)
Species: Mus musculus
Database: ChIP-Atlas target genes
Method: ChIP-seq peaks within 1 kb of the transcription start site, averaged over public experiments; at most 1,000 genes are listed

Genes ranked by mean peak score (1000):
Trib1, Max, Pag1, Klhl18, Kif9, Septin7, Zfp212, Btbd8, Mcm7, Ap4m1, Ubb, Lysmd2, Tfap4, Ric8a, Bet1l, Dhx32, Deptor, Tmem259, Kxd1, Ciao3, Dhx37, Hexim2, Oxsm, Wdr48, Crebl2,
Tspan4, Hspbp1, Hspa4l, Ngef, Macrod1, Tgif1, Srebf1, Neu2, Ccni, 2010109A12Rik, Hibadh, Fcho2, Sh3d19, Adipor2, Iba57, Rab20, Lin52, Aldh6a1, Txnl4b, Dhx38, Fam53c, Pdik1l, Alyref2, Nt5c3, Lrp1,
Hdac7, Edn1, Zfp282, Hbp1, Dct, Gsdmd, Taf4, Ttc33, Zmynd11, Kif20a, Brd8, Fbxo6, Marchf2, Maml3, Apon, Frat1, Akt2, Etv5, Clpx, Arhgap32, Fitm2, Mal2, Isg20, Herpud1, Prr15l,
Psmf1, Aacs, Gcnt2, Trim14, Kiz, Naaladl2, Eif1, Ttc7b, Nacc2, Letm2, Aox1, Slc36a4, Ndufs1, Eef1b2, Vps13b, Dipk1a, Tmem243, Gsn, Tnip3, Zfp91, Lpxn, Fbxl3, Maz, Pi4k2a, Coa4,
Zfp874b, Ergic3, 6430550D23Rik, Stard13, Bcas3, Ubald2, Mrpl45, Otud1, Il4ra, Frat2, Gemin5, Klf9, Yipf4, Ppp1r14a, Ubald1, Zbtb42, Slc46a3, Eola1, Mtmr14, Scaf8, Ubxn10, Cpvl, Thg1l, Pot1a, Ramac,
Vps26b, Ncapd3, Vwa2, Ezh1, Sqor, Plekha5, Atf6, Pim1, Zfp36l2, Dmxl1, Ndufs8, Uhrf2, Vill, D17H6S53E, Selenop, Rnase4, Ang, Cox20, Spmip3, AW146154, H2-T24, Atp6v0e, Ccdc68, Tbc1d17, Akt1s1,
Pls1, Ythdc1, Por, Smim3, Cited2, Bcl2l14, Paip2b, Tmem71, Tbx3, Slc25a45, Prps1, Sox12, Slco2a1, Ncaph, Clk1, Anks3, Dnaaf8, Ablim1, Knl1, Cnnm3, Sdcbp2, Ss18l2, Txnip, Atxn7l1, Wdr46,
Pfdn6, Ppp1r15a, Plekha4, H3c11, 2900026A02Rik, Copg1, Tsg101, Pcnt, Anxa8, Shmt1, Phaf1, Pxk, Dusp6, Ankrd13c, Arih2, Fam107b, Amfr, Ttll10, Chmp4b, Ect2, Rpp14, Htd2, Nsmce4a, Fem1a, Tbrg4,
Med23, Smim15, Foxq1, Galnt3, Rassf6, Dennd2c, Klf7, Ccne2, Tcp11l2, Cox14, Rbbp5, Stard10, Wdr45, Klf5, Phlpp1, Nub1, Pnrc1, Agrn, Dusp10, 1700056E22Rik, Kdm5c, Rabgap1, Marchf5, Cpeb3, Tmem229b,
Acvr1, Asmt, Sec23ip, Atg12, Ap3s1, Stk38l, Rnf39, Depp1, Cep120, Zfp362, Cln8, Apof, Prrt1b, Ralbp1, Nlrc4, Ccnd3, Ubxn6, Cutal, Ndufaf1, Ghitm, Serinc1, Ccdc71, Nek7, Rpl7l1, Hnf1a,
Bsdc1, Mpv17l, Pdxdc1, Acadl, Ehmt1, Hdgfl2, Mon1a, Tcf4, Eif2d, Xpo7, Nr1d1, Atg9b, Ovol2, Ndufa6, Prcc, Zfp395, Slc29a1, Smim14, Pak1, Rnf103, Tle4, Rpsa, Rif1, Junb, Sec62,
Ugt2b34, Prag1, Dek, Ttk, Klhl1, Slc39a10, Lyn, Ropn1l, Serpine1, Oga, Serpina11, Trmt13, Ahcyl2, Abhd4, Edc3, Drc8, Ibtk, Becn1, Mbnl2, Kmt5c, Ifit3b, Mkx, Tspan8, Gfod1, Arhgap12,
Zbtb37, Mia2, Msantd2, Gfus, H2az2, Retreg2, Cnppd1, Zer1, Sack1e, Slk, Fcgr4, Itgb5, Agbl5, Wnt7b, Chic2, Setd3, Ccnk, Fhit, Cog3, Zbtb2, Bnip1, Gm527, Tmem52b, Ankrd22, Mical3,
Prpsap1, Inppl1, Eppk1, Nudt5, Cdc123, Slc30a7, Extl2, Rora, Pik3ca, Tnrc18, Ppp2r5e, Emp1, Trak2, Igfbp4, Serpinb9, Ifit3, Prkdc, Mcm4, Foxp2, Utp25, Ercc3, Tnfsf15, Cfap20, Vkorc1, Gfpt1,
Coq8a, Mks1, Amy1, Blnk, Tlcd1, Proser2, Brms1, Slc5a9, Zfp143, Lsr, Fam187b, Lims1, Gata6, Ggnbp2, Medag, Cic, Rsbn1l, Nek8, Gpr19, Hmgb1, Klhl38, Rsrc1, Eif4ebp2, Zfp408, Hid1,
Phlda1, Agps, Rnh1, Rbm25, Klhl24, Tut7, Tmem183a, Sptssa, Dnal1, Lrrc51, Tmem191, Mapk3, Sfxn3, Ccl20, Hspa1b, Peli2, Stard3, Zswim4, Otulinl, Pop7, Cyp2b10, Serinc3, Klf4, Cbll1, As3mt,
Cldn8, Exph5, Luc7l2, Gpr146, Fam53b, Oasl1, Atf2, Tspyl1, Klhdc8b, Frs2, Cdadc1, L2hgdh, Dmac2l, Mysm1, Cdk2ap2, Dram2, Cept1, Rptn, Furin, Zfx, Prdx6, Als2, Nme6, Ddx54, Acaa1a,
Med24, Kpna2, Oas1a, Fas, Ly6a, Nubp1, Rita1, Foxa2, Akr1c13, Krt4, Entpd5, Marchf6, Sdcbp, Lsm6, N4bp1, Oas1g, Zfp27, Supt4a, Bcl2l11, Sspn, Polk, Dhx8, Tlr7, Cyth1, Dapk3,
Slc67a1, Bbof1, Ftl1, Tmem203, Ndor1, Pgk1, Atg2a, H2bc14, Cert1, Ikbkg, Vps36, Atp5mc2, Zbtb10, Slc25a23, Rrp12, Myd88, Cald1, B3gnt3, Atf7ip, Wfikkn1, H3c6, C1rl, E2f2, Nhsl3, Msh5,
Wasf2, Kdm6a, Apoh, Grhl2, Dhx40, Helb, Itprid2, Klhdc8a, Trappc6a, Bloc1s3, Herpud2, Unc50, Coa5, Ndrg2, Slc35d1, Mthfs, Edem2, Pla2g6, Cxcl15, Sypl1, Flywch1, Usp25, Tcf7l2, Hexim1, Slc40a1,
Tepsin, Ndufaf8, Megf9, Pir, Serpinb5, Mob4, Ank3, Sec14l1, Spty2d1, Eogt, Vps51, Cdc5l, Mthfsl, Zfp949, Aatf, Tlnrd1, Smco4, Aktip, Sorbs3, Osbpl2, Tjp2, Fmn1, Pik3cb, Dhrs13, Xrn2,
Chrdl2, Trex2, Ly6c1, Sbno1, Dhx16, Stk17b, Fign, Actr8, Mbd1, Ypel3, Cdkn2aip, Mvd, Tsc22d4, Rasef, Nos1ap, Sorbs1, Rnf139, Epm2a, Zfp248, Gna14, Gbp2, Lamc2, Rmnd5a, Pold3, Rplp0,
Tmem140, Nemp1, 4930590J08Rik, Bmp6, Ncoa4, Ces1e, Slc41a3, Dars2, Polr2a, Spdef, Zfp1, 1110002E22Rik, Plekhm3, Tmpo, Snapin, Nedd4l, Prrc2a, Pdcl3, Tnfrsf14, Plpp3, Hes1, Tspan14, Hyal1, Efna1, Rangap1,
Nde1, Fam234a, Cobll1, Cish, Klf10, Dnajc24, Ndufv1, Il1rn, Slc25a21, Cacfd1, Casp2, Kctd14, Akr1c12, Fancm, Aftph, Rps29, Piwil4, Gucy2g, Dapl1, Rasa2, Acsm3, Tdp1, Crbn, Lrrc58, Zranb1,
Vps4a, Iscu, Pcmtd2, Btg1, Cdk5rap3, Fkbp5, Lrrc56, Hras, Ing1, Rassf9, Lta, Clip2, Efcab11, BC004004, Rorc, Cabin1, Slu7, Ankrd37, Avl9, Spice1, Gde1, H4c4, Ilf3, Hopx, Ccdc77,
Wdr73, Gss, Fra10ac1, Akr1b10, Hcar2, Zbtb39, Zmynd8, Stat6, Gpx2, Hjurp, A730008H23Rik, Slc12a9, Tet2, Prpf38a, Orc1, Adgra3, Spns1, Knop1, Iqck, Prss22, Tpp2, Laptm4a, Klhl15, Daam1, Tmcc3,
Polg, Rcan1, Cdsn, Sprr1a, Prickle1, Ndst1, Stk11ip, Osr2, Rbbp8nl, Grk6, Myh14, Ldha, Hnf4a, Rfx3, Lsm14b, Cav2, Bbc3, Zfp868, Mllt10, Ahnak2, Xpa, Phf8, Clec2d, Rcc1l, Uaca,
Pjvk, Egln2, Mpc2, Mdm4, Per3, Tmt1a2, Methig1, Chmp6, Zc3h13, Spag7, Selenbp1, Ctnnb1, Ccdc66, Yme1l1, Mastl, Dusp16, Epb41l1, Pcyox1l, Josd1, Fezf1, Fis1, Ttc34, Fnbp1l, Nfat5, Slc25a40,
Dbf4, Rapgef3, Slc13a2, Lmo7, Nfatc2, Elk4, Mical2, Glo1, Ggt6, Rdm1, Nfatc3, Cpn1, Dusp1, Mrpl34, Cacul1, Tbc1d2, Rsad1, Cradd, Il18, Bco2, Man2a1, Zbtb40, Tor1aip1, Aig1, Coro6,
Scp2, Mllt3, Zfp82, Polr3b, Tbc1d15, Reep4, Mettl17, Mfsd6, Krt79, Fgb, Gask1b, Nme1, Capn10, Suox, Eif6, Tubb4b, H4f16, Xpnpep3, Slc5a6, Atraid, Krt85, Krt83, Clptm1, Fam76b, Lpp,
Ly6g2, Rp9, Trim2, Igsf9, Tmt1a3, Zhx2, Percc1, Ncapg, Acyp1, Elob, Pds5a, Brf2, Timm9, 2700049A03Rik, Hmgn2, Abcc4, Rab5a, Copb1, Cflar, Zbtb25, Zbtb1, Mief1, Nudt8, Trerf1, Tpd52,
Hibch, Rap1gap, Cryl1, Pax9, St13, Mapre2, Or6s1, Il33, Znrf3, Zfyve28, Ing3, Cfap99, Sec24c, Brd3, Chchd5, Cltc, Gtf2h3, Eif2b1, Zfp932, Mrpl44, Cd2ap, Eef2k, Adam28, Alkbh8, Abtb1,
Pcbd1, Arrb2, Foxp1, Nck2, Itpr1, Ctbp2, Oxr1, Rbp4, Vmn2r115, Msra, Sash1, Ninj1, Tmem147, Zscan25, Adgrf5, Rbm41, Chp1, Cib4, Ccl9, Hpgd, Slc35f6, Fpgt, Ccl26, Cep192, Fetub,
Inmt, Cfap126, Dock5, Lpin1, Neurl2, Ctsa, Golga3, Aldh3a1, Gm45927, Clk2, Slc39a4, D930020B18Rik, Lcorl, Il1r1, Gins2, Cast, Itga6, Diaph3, Lnx1, Pdcd4, Apob, Cxxc4, Angel2, Rab17, Ikbkb,
Slc45a4, Gabarapl1, Ostc, Nck1, Clcn3, Bcl6, Sephs2, Spata1, Gng5, Selenoi, Tspan12, Ppp4r3b, Ubl7, Jmjd1c, Sqstm1, Lbp, Zbtb5, Ppwd1, Cenpk, Hectd4, Shb, Sugct, Mplkip, Zfp821, Smu1,
Wbp2, Lpin2, Bcar3, Tm9sf4, Retreg1, Ccdc28a, Slc9d1, Mrpl1, Mgst2, Shroom4, Nop14, Grk4, Pard3, Alkbh5, Mef2d, Trappc8, Stag2, Elk3, Abcb8, Cilk1, Dcun1d2, Mmp13, Skic3, Arsk, Or9m1b,
Fbxo22, Plekhm1, Sult1d1, Ypel1, Zfp975, Dyrk4, Zfp84, Vps25, Orai2, Krtap1-5, Lipa, Zbtb18, Lamp1, Hook2, Lef1, Arf2, Aldoc, Samd4b, St6gal1, Dapk1, Cyp2s1, Sestd1, Tent5b, Cbx8, Stfa3,
Rchy1, Sptssb, Dcaf6, Rcc1, Afg2b, Ajuba, Vmn2r114, Rapgef5, Rps6ka5, Amdhd2, Fxyd3, Fam13a, Kmt2c, H3f3a, Clec12a, Wfdc11, Mat2b, Ckap2l, Abcc6, Pml, Ppm1l, Or8u8, Pbld1, Auh, Eci2,
Dtx4, Dmap1, Lnpep, B230219D22Rik, Ube2b, Tigit, Tatdn2, Mbtps1, Acss1, Smim31, Arsg, Suds3, Spryd4, Padi3, Bricd5, Kif21a, Nqo2, Pde1c, Nsun6, Cp, Tiam1, Zfp532, Hpx, Arrdc4, Clasp1,
Nipal2, Zfp148, Thsd7a, BC016579, Socs2, Iqgap3, Taok3, Gstm5, C8b, Mob2, Pdgfd, Mapkap1, Gsta4, Clcc1, Sirt2, Nfkbib, Cplane2, Nr1d2, Cyp2d26, Arl5b, Rbfox2, Zfyve1, Amn1, Mndal, Echdc3
